# regulation of meiotic nuclear division (GO:0040020)

Organism: Saccharomyces cerevisiae
Source: YeastEnrichr library GO Biological Process 2018
Set type: genes annotated to a Gene Ontology biological process

Genes (15):
- IME2 (protein kinase IME2)
- SIF2 (Sif2p)
- SWE1 (tyrosine protein kinase SWE1)
- HOS2 (histone deacetylase HOS2)
- IME1 (transcription factor IME1)
- SNF3 (glucose sensor)
- HOS4 (Hos4p)
- SET3 (histone-binding protein SET3)
- CLB1 (B-type cyclin CLB1)
- CDC20 (ubiquitin-protein transferase activating protein CDC20)
- RCK1 (putative serine/threonine protein kinase RCK1)
- RCK2 (serine/threonine protein kinase RCK2)
- RME1 (Rme1p)
- UME1 (Ume1p)
- CPR1 (peptidylprolyl isomerase CPR1)
